Organism: Mus musculus
Source: DIANA-TarBase v9

Targets supported by HITS-CLIP (133):
- 1700066M21Rik (RIKEN cDNA 1700066M21 gene)
- Aco1 (aconitase 1)
- Adam9 (ADAM metallopeptidase domain 9)
- Aff4 (AF4/FMR2 family, member 4)
- Aldoa (aldolase A, fructose-bisphosphate)
- Alkbh4 (alkB homolog 4, lysine demethylase)
- Arhgap31 (Rho GTPase activating protein 31)
- Arhgap35 (Rho GTPase activating protein 35)
- Arl6ip1 (ADP-ribosylation factor-like 6 interacting protein 1)
- Atp5f1a (ATP synthase F1 subunit alpha)
- Atxn1l (ataxin 1-like)
- Atxn7l1 (ataxin 7-like 1)
- Bik (BCL2-interacting killer)
- Camsap2 (calmodulin regulated spectrin-associated protein family, member 2)
- Capza2 (capping actin protein of muscle Z-line subunit alpha 2)
- Cbll1 (Cbl proto-oncogene like 1)
- Ccnd2 (cyclin D2)
- Cct6a (chaperonin containing TCP1 subunit 6A)
- Cdk5rap3 (CDK5 regulatory subunit associated protein 3)
- Celf1 (CUGBP, Elav-like family member 1)
- Cep43 (centrosomal protein 43)
- Chsy3 (chondroitin sulfate synthase 3)
- Cish (cytokine inducible SH2-containing protein)
- Clint1 (clathrin interactor 1)
- Cnot6l (CCR4-NOT transcription complex, subunit 6-like)
- Col17a1 (collagen, type XVII, alpha 1)
- Cramp1 (cramped chromatin regulator 1)
- Crybg3 (beta-gamma crystallin domain containing 3)
- Csnk1g2 (casein kinase 1, gamma 2)
- Ddx50 (DExD box helicase 50)
- Dld (dihydrolipoamide dehydrogenase)
- Dpp3 (dipeptidylpeptidase 3)
- Dpy19l1 (dpy-19 like C-mannosyltransferase 1)
- Edem1 (ER degradation enhancer, mannosidase alpha-like 1)
- Ehbp1l1 (EH domain binding protein 1-like 1)
- Eif2ak2 (eukaryotic translation initiation factor 2-alpha kinase 2)
- Ell (elongation factor RNA polymerase II)
- Faap24 (Fanconi anemia core complex associated protein 24)
- Fbxo11 (F-box protein 11)
- Fbxw2 (F-box and WD-40 domain protein 2)
- Fhod1 (formin homology 2 domain containing 1)
- Fkbp9 (FK506 binding protein 9)
- Flcn (folliculin)
- Flot2 (flotillin 2)
- Galk1 (galactokinase 1)
- Gdi2 (GDP dissociation inhibitor 2)
- Gigyf1 (GRB10 interacting GYF protein 1)
- Gimap3 (GTPase, IMAP family member 3)
- Gm2a (GM2 ganglioside activator protein)
- Gmip (Gem-interacting protein)
- H1f4 (H1.4 linker histone, cluster member)
- Hectd4 (HECT domain E3 ubiquitin protein ligase 4)
- Hnrnpa0 (heterogeneous nuclear ribonucleoprotein A0)
- Hsd17b4 (hydroxysteroid (17-beta) dehydrogenase 4)
- Hsp90ab1 (heat shock protein 90 alpha (cytosolic), class B member 1)
- Igf2bp1 (insulin-like growth factor 2 mRNA binding protein 1)
- Igtp (interferon gamma induced GTPase)
- Ikzf1 (IKAROS family zinc finger 1)
- Ipo7 (importin 7)
- Itpr1 (inositol 1,4,5-trisphosphate receptor 1)
- Jade1 (jade family PHD finger 1)
- Katnbl1 (katanin p80 subunit B like 1)
- Kif5b (kinesin family member 5B)
- Lnpep (leucyl/cystinyl aminopeptidase)
- Lrp10 (low-density lipoprotein receptor-related protein 10)
- Ltb (lymphotoxin B)
- Ltn1 (listerin E3 ubiquitin protein ligase 1)
- Mcfd2 (multiple coagulation factor deficiency 2)
- Mif4gd (MIF4G domain containing)
- Mrpl3 (mitochondrial ribosomal protein L3)
- Myc (Myc proto-oncogene, bHLH transcription factor)
- Ndufs8 (NADH:ubiquinone oxidoreductase core subunit S8)
- Npat (nuclear protein in the AT region)
- Nsmce1 (NSE1 homolog, SMC5-SMC6 complex component)
- Nup153 (nucleoporin 153)
- Nup50 (nucleoporin 50)
- Pank3 (pantothenate kinase 3)
- Pbrm1 (polybromo 1)
- Pced1b (PC-esterase domain containing 1B)
- Peak1 (pseudopodium-enriched atypical kinase 1)
- Pgs1 (phosphatidylglycerophosphate synthase 1)
- Phf12 (PHD finger protein 12)
- Plagl2 (pleiomorphic adenoma gene-like 2)
- Pold3 (polymerase (DNA-directed), delta 3, accessory subunit)
- Ppp6r1 (protein phosphatase 6, regulatory subunit 1)
- Pptc7 (PTC7 protein phosphatase homolog)
- Prrc2c (proline-rich coiled-coil 2C)
- Ptprc (protein tyrosine phosphatase receptor type C)
- Pum2 (pumilio RNA-binding family member 2)
- Rap1b (RAS related protein 1b)
- Rap2b (RAP2B, member of RAS oncogene family)
- Rap2c (RAP2C, member of RAS oncogene family)
- Rasgrp1 (RAS guanyl releasing protein 1)
- Rbm27 (RNA binding motif protein 27)
- Rlim (ring finger protein, LIM domain interacting)
- Rmnd5a (required for meiotic nuclear division 5 homolog A)
- Rnf187 (ring finger protein 187)
- Rpa2 (replication protein A2)
- Rpl8 (ribosomal protein L8)
- Samtor (S-adenosylmethionine sensor upstream of mTORC1)
- Sdha (succinate dehydrogenase complex, subunit A, flavoprotein (Fp))
- Sec16a (SEC16 homolog A, endoplasmic reticulum export factor)
- Sec24c (SEC24 homolog C, COPII coat complex component)
- Sema4d (sema domain, immunoglobulin domain (Ig), transmembrane domain (TM) and short cytoplasmic domain, (semaphorin) 4D)
- Sh3pxd2a (SH3 and PX domains 2A)
- Sik3 (SIK family kinase 3)
- Slc19a2 (solute carrier family 19 (thiamine transporter), member 2)
- Smc3 (structural maintenance of chromosomes 3)
- Smurf2 (SMAD specific E3 ubiquitin protein ligase 2)
- Snx18 (sorting nexin 18)
- Snx25 (sorting nexin 25)
- Srebf2 (sterol regulatory element binding factor 2)
- Srek1 (splicing regulatory glutamine/lysine-rich protein 1)
- Srsf2 (serine and arginine-rich splicing factor 2)
- Strip1 (striatin interacting protein 1)
- Taf1d (TATA-box binding protein associated factor, RNA polymerase I, D)
- Thy1 (thymus cell antigen 1, theta)
- Tln1 (talin 1)
- Tnpo1 (transportin 1)
- Tnrc6a (trinucleotide repeat containing 6a)
- Ttc7 (tetratricopeptide repeat domain 7)
- Ttll4 (tubulin tyrosine ligase-like family, member 4)
- Usp9x (ubiquitin specific peptidase 9, X chromosome)
- Wbp11 (WW domain binding protein 11)
- Wbp1l (WW domain binding protein 1 like)
- Wnk1 (WNK lysine deficient protein kinase 1)
- Yeats4 (YEATS domain containing 4)
- Zbtb39 (zinc finger and BTB domain containing 39)
- Zdhhc20 (zinc finger, DHHC domain containing 20)
- Zfp280d (zinc finger protein 280D)
- Zfp319 (zinc finger protein 319)
- Zfx (zinc finger protein X-linked)
- Zup1 (zinc finger containing ubiquitin peptidase 1)

microRNA: mmu-miR-7073-5p
